Cell type: endometrial epithelial cell, placenta full term
Species: Homo sapiens
Database: Human Reference Atlas ASCT+B tables
Located in: endometrial gland
Organ: placenta full term
References: doi:10.1177/1933719118756745; doi:10.1186/s13287-018-0962-6; doi:10.1093/humrep/det285

Gene markers (4):
KRT18, EPCAM, KRT19, FUT4
